# colony shape: normal

Organism: Saccharomyces cerevisiae S288C
Source: Saccharomyces Genome Database phenotype annotations

The shape of colonies of cells growing on a solid substrate.

Genes whose perturbation gives this phenotype (1):
- PFK2 (6-phosphofructokinase subunit beta): unspecified, classical genetics PMID:11221662
